Organism: Mus musculus
Source: miEAA, NPInter mature

microRNAs (4):
- mmu-miR-690
- mmu-miR-134-5p
- mmu-miR-148a-3p
- mmu-miR-770-3p

microRNA set: Nr1d2
